Gene list: PMC4462367 F2
Species: Homo sapiens
Database: Enrichr library PFOCR Pathways 2023
Study: PMC4462367
Set type: genes read from a pathway figure of a published paper
Resource: https://pfocr.wikipathways.org/

Genes (11):
BAD, EGFR, GSK3B, INPP4B, MDM2, MTOR, PDK1, PTEN, RICTOR, TSC1, TSC2
